Organism: Homo sapiens
Source: TransmiR v3, ChIP-seq

Level 1: binding at a predicted promoter (60):
hsa-mir-10396a hsa-mir-10396b hsa-mir-10401 hsa-mir-12136 hsa-mir-1234 hsa-mir-1243 hsa-mir-1244-1 hsa-mir-1252 hsa-mir-1302-10 hsa-mir-1302-2 hsa-mir-1302-3 hsa-mir-200a hsa-mir-200b hsa-mir-2276 hsa-mir-30c-1 hsa-mir-30e hsa-mir-3143 hsa-mir-3179-1 hsa-mir-3198-2 hsa-mir-339 hsa-mir-3648-1 hsa-mir-3648-2 hsa-mir-3909 hsa-mir-3913-1 hsa-mir-3913-2
hsa-mir-4260 hsa-mir-429 hsa-mir-4477a hsa-mir-4647 hsa-mir-4697 hsa-mir-4712 hsa-mir-4780 hsa-mir-4999 hsa-mir-5088 hsa-mir-5194 hsa-mir-552 hsa-mir-596 hsa-mir-6073 hsa-mir-611 hsa-mir-640 hsa-mir-6510 hsa-mir-6719 hsa-mir-6721 hsa-mir-6724-1 hsa-mir-6724-2 hsa-mir-6724-3 hsa-mir-6754 hsa-mir-6757 hsa-mir-6798 hsa-mir-6801
hsa-mir-6806 hsa-mir-6857 hsa-mir-6859-2 hsa-mir-6860 hsa-mir-6883 hsa-mir-7973-2 hsa-mir-8075 hsa-mir-8082 hsa-mir-8086 hsa-mir-921

Level 2: binding at a promoter supported by high-throughput data (92):
- hsa-mir-101-2
- hsa-mir-103a-2
- hsa-mir-1273d
- hsa-mir-1290
- hsa-mir-1291
- hsa-mir-1292
- hsa-mir-1294
- hsa-mir-1302-11
- hsa-mir-1306
- hsa-mir-148b
- hsa-mir-15b
- hsa-mir-16-2
- hsa-mir-1825
- hsa-mir-185
- hsa-mir-1914
- hsa-mir-21
- hsa-mir-210
- hsa-mir-301a
- hsa-mir-30b
- hsa-mir-30d
- hsa-mir-3162
- hsa-mir-3173
- hsa-mir-3181
- hsa-mir-3192
- hsa-mir-3611
- hsa-mir-3618
- hsa-mir-3651
- hsa-mir-3652
- hsa-mir-3940
- hsa-mir-4312
- hsa-mir-4461
- hsa-mir-4479
- hsa-mir-4482
- hsa-mir-4485
- hsa-mir-4517
- hsa-mir-4525
- hsa-mir-454
- hsa-mir-4646
- hsa-mir-4651
- hsa-mir-4690
- hsa-mir-4695
- hsa-mir-4696
- hsa-mir-4723
- hsa-mir-4727
- hsa-mir-4745
- hsa-mir-4748
- hsa-mir-4749
- hsa-mir-4750
- hsa-mir-4755
- hsa-mir-4800
- hsa-mir-5009
- hsa-mir-5094
- hsa-mir-548d-1
- hsa-mir-555
- hsa-mir-5582
- hsa-mir-584
- hsa-mir-6125
- hsa-mir-638
- hsa-mir-641
- hsa-mir-647
- hsa-mir-648
- hsa-mir-6515
- hsa-mir-6723
- hsa-mir-6748
- hsa-mir-6751
- hsa-mir-6755
- hsa-mir-6762
- hsa-mir-6766
- hsa-mir-6769a
- hsa-mir-6785
- hsa-mir-6786
- hsa-mir-6791
- hsa-mir-6793
- hsa-mir-6799
- hsa-mir-6802
- hsa-mir-6803
- hsa-mir-6804
- hsa-mir-6816
- hsa-mir-6819
- hsa-mir-6833
- hsa-mir-6839
- hsa-mir-6849
- hsa-mir-6851
- hsa-mir-6859-1
- hsa-mir-6859-3
- hsa-mir-6878
- hsa-mir-6884
- hsa-mir-7-1
- hsa-mir-7106
- hsa-mir-762
- hsa-mir-769
- hsa-mir-939

Transcription factor: SOX9 (SRY-box transcription factor 9)
